L-histidine transmembrane export from vacuole
Sus scrofa, Gene Ontology annotations

The directed movement of L-histidine out of the vacuole, across the vacuolar membrane.

Identifier: GO:0089708
Parent terms: is a amino acid transmembrane export from vacuole; is a L-histidine transmembrane transport; is a L-histidine transport; is a basic amino acid transmembrane transport
Aspect: biological process
Evidence codes: IEA electronic annotation

Genes annotated directly (1):
- SLC15A4 (solute carrier family 15 member 4): involved in, IEA
